# WAGR syndrome

Organism: Xenopus tropicalis
Source: Alliance of Genome Resources disease annotations
Evidence codes: IEA electronic annotation

A chromosomal deletion syndrome that is a nephroblastoma that results in a rare genetic syndrome in which affected children are predisposed to develop Wilms tumor, Aniridia (absence of the colored part of the eye, the iris), genitourinary anomalies, and mental retardation. The condition results from a deletion on chromosome 11 resulting in the loss of several genes. As such, it is one of the best studied examples of a condition caused by loss of neighbouring (contiguous) genes.

Associated genes (1):
- pax6 (paired box 6): implicated via orthology, IEA based on Pax6 (Mmu)

Identifier: DOID:14515
Synonyms: 11p partial monosomy syndrome; Chromosome 11p13 Deletion Syndrome; WAGR; WAGR Complex; WAGR complices; WAGR Contiguous Gene Syndrome
Parent terms: is a intellectual disability; is a aniridia; is a nephroblastoma; is a 46, XY Disorders of Sex Development; is a Chromosome 11p Deletion Syndrome; is a Hereditary Neoplastic Syndromes
